# NFATC4 (nuclear factor of activated T cells 4)

Organism: Homo sapiens
Source: TFLink, small- and large-scale evidence

Targets (1):
FAM169A
